Organism: Drosophila melanogaster
Source: Alliance of Genome Resources curated wild-type expression

Genes expressed here (10):
- CheB38c (Chemosensory protein B 38c): (adult stage, RT-PCR) PMID:18952610
- dsx (doublesex): (adult stage, in situ reporter) PMID:24991959
- Gr22e (Gustatory receptor 22e): (adult stage, in situ reporter) PMID:15202999
- Gr28b (Gustatory receptor 28b): (adult stage, in situ reporter) PMID:15202999
- Gr32a (Gustatory receptor 32a): (adult stage, in situ reporter) PMID:15202999
- Gr5a (Gustatory receptor 5a): (adult stage, in situ reporter) PMID:15202999
- Gr66a (Gustatory receptor 66a): (adult stage, in situ reporter) PMID:15202999
- Gr68a (Gustatory receptor 68a): (adult stage, in situ reporter) PMID:18802468
- mir-92a (mir-92a stem loop): (pupal stage P6, RNA in situ) PMID:23453955
- sha (shavenoid): (pupal stage P6, RNA in situ) PMID:23453955

Further genes annotated to more specific terms (28):
- Obp57d (Odorant-binding protein 57d)
- NaCP60E (Na channel protein 60E)
- Ir56a (Ionotropic receptor 56a)
- Gr39a (Gustatory receptor 39a)
- ap (apterous)
- Ir56b (Ionotropic receptor 56b)
- Ir47a (Ionotropic receptor 47a)
- Gr64f (Gustatory receptor 64f)
- ato (atonal)
- cato (cousin of atonal)
- Gr64c (Gustatory receptor 64c)
- Ir56d (Ionotropic receptor 56d)
- Ir52a (Ionotropic receptor 52a)
- Ir20a (Ionotropic receptor 20a)
- smid (smallminded)
- Gr64e (Gustatory receptor 64e)
- Gr43a (Gustatory receptor 43a)
- Gr89a (Gustatory receptor 89a)
- Gr58c (Gustatory receptor 58c)
- Tmc (Transmembrane channel-like)
- sens (senseless)
- Obp57e (Odorant-binding protein 57e)
- Gr36a (Gustatory receptor 36a)
- Desi (Desiccate)
- Gr33a (Gustatory receptor 33a)
- grn (grain)
- Ir62a (Ionotropic receptor 62a)
- Gr61a (Gustatory receptor 61a)

Structure: mesothoracic leg
Leg of the mesothoracic segment.
Identifier: FBbt:00004685
Synonyms: middle leg; midleg; second leg; T2 leg
Parent terms: is a leg; is a ventral ectoderm derivative; part of adult mesothoracic segment
Child terms with annotated genes: mesothoracic leg sensillum (7); mesothoracic tibia (3); mesothoracic femur (6); mesothoracic coxa-trochanter joint (1); mesothoracic tarsus (24); mesothoracic leg hair plate (1)
